# negative regulation of developmental growth (GO:0048640)

Organism: Caenorhabditis elegans
Source: WormEnrichr library GO Biological Process AutoRIF
Set type: genes linked to the term through PubMed papers that mention both

Genes (144):
age-1, akt-1, akt-2, apr-1, ark-1, atf-6, bar-1, bro-1, cav-1, cav-2, cdk-11.1, ced-3, ced-4, ced-9, cki-1, cog-1, csp-3, cyd-1, daf-1, daf-12, daf-14, daf-16, daf-2, daf-3, daf-4,
daf-7, daf-8, dbl-1, dpy-21, dpy-22, dpy-27, egl-1, egl-19, egl-20, egl-38, elt-2, emr-1, epc-1, F46C5.9, fbf-1, fbf-2, ftn-1, ftn-2, fzr-1, gap-1, gck-1, gld-1, glp-1, gpn-1, gsk-3,
hbl-1, hif-1, hlh-6, hsp-4, hsp-6, ina-1, inx-14, inx-21, inx-22, inx-8, inx-9, lag-2, let-23, let-363, let-60, lig-4, lin-1, lin-11, lin-12, lin-14, lin-15A, lin-15B, lin-17, lin-18, lin-28,
lin-29, lin-3, lin-35, lin-39, lin-41, lin-45, lip-1, lon-1, lon-2, lsy-22, mab-5, mig-15, mig-38, mpk-1, nas-12, nck-1, nfya-1, nfyb-1, nfyc-1, nhr-23, nhr-48, nhr-60, nlg-1, olrn-1, pax-2,
pek-1, pha-4, phat-5, phg-1, pop-1, pry-1, puf-3, puf-5, puf-8, rbg-3, rict-1, rnt-1, rpm-1, rsf-1, rsy-1, sax-1, scl-3, sem-5, set-1, set-4, sgk-1, shc-1, skn-1, sli-1, sma-4,
smc-4, smf-3, srlf-30, sta-1, sur-2, swsn-4, tbx-2, tln-1, unc-101, unc-115, unc-2, unc-37, unc-73, wdr-23, wee-1.3, wrt-3, xbp-1, Y76B12C.3, Y8A9A.2
